# M8.1

Organism: Homo sapiens
Source: BloodGen3 blood transcription modules
Method: co-expression across 16 blood transcriptome conditions

Genes (51):
AHR AIRE BIRC3 CDAN1 CEP19 CFAP418 CRCP CREB1 DNAJC28 EID2B ERAP2 FCAR FKTN FLJ46309 GABPB2 GJC1 GRIPAP1 HCG2P7 IL18 INIP ITPK1-AS1 KCNH6 LILRB1 LINC00114 LOC399900
LOC440704 LOC441087 LOC642947 LOC645895 LOC647389 LOC653086 LOC653489 LOC729603 LOC90586 MBD4 METTL21A PDE4C PNPT1 RPL7L1 SDHAP1 SHROOM4 SLC16A12 SLC44A4 SULT1A1 TCAF1 TMEM17 XTBD1 ZMAT3 ZNF394 ZNF430
ZNF549

Module aggregate: A29
